Relations of Homo sapiens INSYN2B in curated interaction databases, through Pathway Commons

INSYN2B interacts with PSMD14 (BioGRID) [PMID 30745168].